Opiate Addiction
Homo sapiens, Harmonizome dataset DisGeNET Gene-Disease Associations

disease cluster belonging to disease group chemdependency (Genetic Association Database)

Link: https://www.disgenet.org/browser/0/1/0/C0524662
Set type: disease
Association: gene-disease associations curated from genetic association studies
Measurement: genetic association by data aggregation from genome-wide association and other genetic association studies

Genes (78):
ABCB1 ADCY1 ADGRV1 ANKK1 ARRB2 ATN1 ATP2B2 BDNF BMPER C9 CARTPT CD163 CD68 CES1 CHM CNIH3 COMT CRH CRY1 CYP2B6 CYP2D6 DBN1 DISC1 DRD1 DRD2
DRD3 DRD4 DTNBP1 FKBP5 GAL GHRL GRIA1 GRIN2A GRIN2B GRIN2D GRK5 GRM6 GRM7 GRM8 HCRT HTR3A INSRR KPNA3 MAOA MAPK3 MYD88 MYOCD NAV3 NGF NISCH
NLN NR4A2 NRXN3 OPN4 OPRD1 OPRK1 OPRL1 OPRM1 OR2AG1 PARP9 PDYN PENK POMC PPP1R1B PPP3CA RGMA SLC18A2 SLC6A3 SLC6A4 SNCA TCF4 TFF3 TPH1 TRPV1 TTC9
VIPR2 ZNF565 ZNF699
